# polyamine

Organism: Homo sapiens
Source: Harmonizome dataset GeneRIF Biological Term Annotations
Set type: biological term
Association: gene-biological term associations from literature-supported statements describing functions of genes
Measurement: association by literature curation

Genes (25):
- SMOX (spermine oxidase)
- HABP2 (hyaluronan binding protein 2)
- AMD1 (adenosylmethionine decarboxylase 1)
- ODC1 (ornithine decarboxylase 1)
- RB1 (RB transcriptional corepressor 1)
- SLC22A16 (solute carrier family 22 member 16)
- LOC728931
- PPARG (peroxisome proliferator activated receptor gamma)
- NPM1 (nucleophosmin 1)
- MTAP (methylthioadenosine phosphorylase)
- ESR1 (estrogen receptor 1)
- HTN3 (histatin 3)
- ATP13A2 (ATPase cation transporting 13A2)
- TBC1D25 (TBC1 domain family member 25)
- SAT1 (spermidine/spermine N1-acetyltransferase 1)
- GFER (growth factor, augmenter of liver regeneration)
- MYCN (MYCN proto-oncogene, bHLH transcription factor)
- PAOX (polyamine oxidase)
- TXN (thioredoxin)
- ARG2 (arginase 2)
- TAF7 (TATA-box binding protein associated factor 7)
- GPC1 (glypican 1)
- IRF3 (interferon regulatory factor 3)
- AGMAT (agmatinase (putative))
- SLC12A8 (solute carrier family 12 member 8)
